myosin filament assembly (GO:0031034)
Caenorhabditis elegans, WormEnrichr library GO Biological Process GeneRIF

Set type: genes linked to the term through PubMed papers that mention both

Genes (12):
ani-1, arx-1, cyk-1, let-502, mrck-1, nmy-2, pak-1, pfn-1, unc-45, unc-54, unc-60, unc-82
